# cellular response to ammonium ion (GO:0071242)

Organism: Mus musculus
Source: miEAA, GO Annotations indirect mature

microRNAs (8):
mmu-miR-136-5p mmu-miR-149-5p mmu-miR-26a-5p mmu-miR-340-5p mmu-miR-501-3p mmu-miR-758-3p mmu-miR-7b-5p mmu-miR-9-5p
